Organism: Homo sapiens
Source: miEAA, GO Annotations indirect mature

microRNAs (69):
hsa-miR-34c-5p, hsa-miR-3065-3p, hsa-miR-3689a-3p, hsa-miR-26a-5p, hsa-miR-30c-5p, hsa-miR-192-5p, hsa-miR-3689b-3p, hsa-miR-449b-5p, hsa-miR-6887-3p, hsa-miR-6883-5p, hsa-miR-148a-3p, hsa-miR-6513-5p, hsa-miR-30a-5p, hsa-miR-17-3p, hsa-miR-30d-3p, hsa-miR-149-3p, hsa-miR-1229-3p, hsa-miR-486-3p, hsa-miR-1273h-5p, hsa-miR-6780a-5p, hsa-miR-1295b-5p, hsa-miR-3130-5p, hsa-miR-4482-5p, hsa-miR-98-5p, hsa-miR-30a-3p,
hsa-miR-6846-3p, hsa-miR-24-3p, hsa-miR-330-5p, hsa-miR-152-3p, hsa-miR-1912-3p, hsa-miR-92a-3p, hsa-miR-6799-5p, hsa-miR-6779-5p, hsa-miR-205-5p, hsa-miR-148b-3p, hsa-miR-450a-1-3p, hsa-miR-222-5p, hsa-miR-34a-5p, hsa-miR-30c-2-3p, hsa-miR-383-3p, hsa-miR-7106-5p, hsa-miR-338-3p, hsa-miR-183-5p, hsa-miR-4667-3p, hsa-miR-3689c, hsa-miR-484, hsa-miR-30c-1-3p, hsa-miR-5585-5p, hsa-let-7c-5p, hsa-miR-6788-5p,
hsa-miR-26b-5p, hsa-miR-6089, hsa-miR-5693, hsa-miR-30e-3p, hsa-miR-4728-5p, hsa-miR-7977, hsa-miR-887-5p, hsa-let-7a-5p, hsa-miR-4284, hsa-miR-30b-3p, hsa-miR-6785-5p, hsa-miR-335-5p, hsa-miR-31-5p, hsa-miR-204-5p, hsa-miR-449a, hsa-miR-124-3p, hsa-miR-320a-3p, hsa-miR-3913-5p, hsa-miR-3122

microRNA set: alphav-beta3 integrin-vitronectin complex (GO:0071062)
